# hydroxyproline transport

Organism: Sus scrofa
Source: Gene Ontology annotations
Aspect: biological process
Evidence codes: IEA electronic annotation

The directed movement of hydroxyproline into, out of or within a cell, or between cells, by means of some agent such as a transporter or pore.

Genes annotated directly (1):
- SLC1A4 (solute carrier family 1 member 4): involved in, IEA

Identifier: GO:0034589
Synonyms: 4-hydroxyproline transport
Parent terms: is a amino acid transport; is a carboxylic acid transport; is a modified amino acid transport
